Organism: Homo sapiens
Source: Harmonizome dataset HMDB Metabolites of Enzymes
Set type: metabolite
Association: protein-metabolite associations by manual literature curation
Measurement: association by literature curation

Genes (34):
APOA1, APOA4, APOA5, APOB, APOC3, APOE, CD36, CEL, CES1, CETP, CPT1A, CPT1B, CPT2, DGAT1, DGAT2, LIPA, LIPC, LIPE, LIPF, LIPG, LPL, MGLL, MOGAT1, MOGAT2, MOGAT3,
MTTP, P4HB, PLB1, PNLIP, PNLIPRP1, PNLIPRP2, PNPLA3, PNPLA4, SLC27A1

Set: TG(22:2(13Z,16Z)/15:0/18:4(6Z,9Z,12Z,15Z))
Link: http://www.hmdb.ca/metabolites/HMDB54355
